Set: skin development (GO:0043588)
Species: Danio rerio
Database: FishEnrichr library GO Biological Process 2018
Set type: genes annotated to a Gene Ontology biological process

Genes (16):
atp1b1a capn12 casp3a casp3b col1a1a dspa dspb fbln1 fgfr1a hmcn2 llgl2 mtor myo5b nrg2a popdc1 rps6ka3a
